Organism: Mus musculus
Source: Mouse Genome Informatics, Mammalian Phenotype annotations of single-gene genotypes

Genes whose perturbation gives this phenotype (12):
- Angpt2 (angiopoietin 2): Angpt2<tm1Gdy>/Angpt2<tm1Gdy> PMID:12361603
- Cd2ap (CD2-associated protein): Cd2ap<tm1Shaw>/Cd2ap<tm1Shaw> PMID:10514378
- Dnm1l (dynamin 1-like): Dnm1l<Py>/Dnm1l<+> PMID:20585624
- Esr2 (estrogen receptor 2 (beta)): Esr2<tm1Unc>/Esr2<tm1Unc> PMID:15781739
- Foxn1 (forkhead box N1): Foxn1<nu>/Foxn1<nu> PMID:1729694
- Hcst (hematopoietic cell signal transducer): Hcst<tm1.1Dnax>/Hcst<tm1.1Dnax> PMID:17100879
- Ifng (interferon gamma): Ifng<tm1Yiw>/Ifng<tm1Yiw> PMID:9765476
- Ivns1abp (influenza virus NS1A binding protein): Ivns1abp<tm1Htno>/Ivns1abp<tm1Htno> PMID:15485691
- Plvap (plasmalemma vesicle associated protein): Plvap<tm1.2Rvst>/Plvap<tm1.2Rvst> PMID:23237953
- pnc: pnc/pnc
- Trim37 (tripartite motif-containing 37): Trim37<Gt(RRO307)Byg>/Trim37<Gt(RRO307)Byg> PMID:27044324
- Zeb1 (zinc finger E-box binding homeobox 1): Zeb1<tm1Yhi>/Zeb1<tm1Yhi> PMID:18467597

Further genes annotated to more specific terms (23):
Angptl4, Bhlha15, Chy10, Chy11, Chy12, Chy13, Chy2, Chy5, Chy6, Chy7, Chy8, Chy9, Clec1b, Flt4, Heg1, Hras, Nras, Pik3ca, Pik3r1, Plcg2, Sox18, Syk, Vegfc

Phenotype: ascites
accumulation or retention of fluid within the peritoneal cavity
Identifier: MP:0005324
Synonyms: abdominal effusion; peritoneal effusion
Parent terms: is a effusion
Child terms with annotated genes: chylous ascites (23); hemorrhagic ascites (1)
